Phenotype: abolished protein localization to medial cortical node, with protein mislocalized to cytoplasm during mitotic interphase
Species: Schizosaccharomyces pombe
Database: PomBase single-locus phenotype annotations
Description: A cell phenotype observed in the vegetative growth phase of the life cycle in which the localization of a protein to the medial cortical nodes is abolished, and the protein is present in the cytoplasm instead, during interphase of the mitotic cell cycle.
Identifier: FYPO:0007115
Synonyms: abolished protein localisation to medial cortical node, with protein mislocalised to cytoplasm during mitotic interphase; abolished protein localization to cortical medial dot, with protein mislocalized to cytoplasm during mitotic interphase; abolished protein localization to medial cortical node, with protein mislocalized to cytoplasm, during interphase during vegetative growth; abolished protein localization to medial cortical node, with protein mislocalized to cytoplasm, during interphase of mitotic cell cycle; abolished protein localization to medial cortical nodes, with protein mislocalized to cytoplasm during mitotic interphase; protein localization to medial cortical node abolished, with protein mislocalized to cytoplasm during mitotic interphase
Parent terms: is a abolished protein localization to medial cortical node, with protein mislocalized to cytoplasm; is a abolished protein localization to medial cortical node during mitotic interphase

Genes whose perturbation gives this phenotype (1):
- mid1 (anillin-related medial ring protein Mid1): mid1delta (deletion, microscopy) PMID:22918943
